# Splat_344, allen brain

Organism: Homo sapiens
Source: Human Reference Atlas ASCT+B tables
Organ: allen brain
References: Siletti, Kimberly et al. 2022. "Transcriptomic diversity of cell types across the adult human brain." bioRxiv. https://doi.org/10.1101/2022.10.12.511898; https://doi.org/10.1101/2022.10.12.511898

Gene markers (3):
AC067959.1, DOCK8, EBF3

Located in: gray matter of hindbrain
